mmu04612 Antigen processing and presentation
Mus musculus, miEAA, miRWalk Pathways mature

microRNAs (17):
mmu-let-7b-5p, mmu-miR-103-3p, mmu-miR-122-5p, mmu-miR-134-5p, mmu-miR-149-5p, mmu-miR-17-5p, mmu-miR-181a-5p, mmu-miR-190a-5p, mmu-miR-19b-3p, mmu-miR-1a-3p, mmu-miR-26a-5p, mmu-miR-301b-3p, mmu-miR-324-3p, mmu-miR-340-5p, mmu-miR-425-5p, mmu-miR-758-3p, mmu-miR-9-5p
